Organism: Mus musculus
Source: DIANA-TarBase v9

Targets supported by HITS-CLIP (1):
Tgfbr1

Targets supported by qCLASH (1):
Tmem38b

microRNA: mmu-miR-466e-3p
